Set: LINC01696
Species: Homo sapiens
Database: Enrichr library lncHUB lncRNA Co-Expression
Set type: genes whose expression correlates most with the named gene across public RNA-seq samples
Resource: https://amp.pharm.mssm.edu/lnchub/

Genes (100):
CYLC2, TSACC, FAM24A, OR5D13, C16orf82, PLEK2, SPATA19, PDHA2, C16orf78, TEX53, ACTL7A, ZPBP, IRGC, ADAM30, FSCB, SPEM1, CCT8L2, SFN, PSMB7, CMTM2, ACSBG2, ACTL9, TKTL2, CCDC42, ISG15,
UBQLN3, CENPP, GK2, SMCP, TEX46, C10orf62, MTLN, CIMIP4, OR2J3, TEX44, CCDC70, OR8H1, SPATA3, TPD52L3, ZNRF4, CETN1, C20orf173, ACTL7B, CATSPERZ, DNAJB8, S100A2, CAPZA3, PPP3R2, SCP2D1, TUBA4A,
ARPC5L, TXNDC17, PPIAL4H, TNP2, IPPK, C10orf53, KRT16, BOD1L2, SPPL2C, RNF151, BPIFA3, TEX51, ODF1, SUN5, PGK2, SPRR4, PRR30, HMGB4, SSMEM1, H1-7, SOX15, FAM47B, LELP1, C10orf120, KRT14,
GARIN3, P3R3URF, IQCF2, TEX38, PHF7, KRT5, SEPTIN12, SPEM2, POM121L12, IQCF3, PRKACG, TMCO5A, C1orf74, ACTRT2, PRM3, PRM1, GJB3, TXN, ANKRD7, IGFBP6, SHCBP1L, TSSK1B, KIF2B, PRM2, GJB5
